# SNX24

Organism: Homo sapiens
Source: miEAA, miRTarBase mature

microRNAs (28):
- hsa-miR-122b-3p
- hsa-miR-142-5p
- hsa-miR-145-5p
- hsa-miR-21-3p
- hsa-miR-223-3p
- hsa-miR-29a-3p
- hsa-miR-29b-3p
- hsa-miR-29c-3p
- hsa-miR-302c-5p
- hsa-miR-3140-3p
- hsa-miR-32-3p
- hsa-miR-340-5p
- hsa-miR-4481
- hsa-miR-4693-3p
- hsa-miR-4698
- hsa-miR-4740-3p
- hsa-miR-4745-5p
- hsa-miR-495-3p
- hsa-miR-552-5p
- hsa-miR-555
- hsa-miR-5590-3p
- hsa-miR-5688
- hsa-miR-651-3p
- hsa-miR-6809-5p
- hsa-miR-7-1-3p
- hsa-miR-7-2-3p
- hsa-miR-874-5p
- hsa-miR-98-5p
